Organism: Sus scrofa
Source: Gene Ontology annotations
Aspect: biological process
Evidence codes: IEA electronic annotation

Genes annotated directly (1):
- SMO (smoothened, frizzled class receptor): involved in, IEA

Further genes annotated to more specific terms (3):
- FAP (fibroblast activation protein alpha)
- LATS2 (large tumor suppressor kinase 2)
- STK3 (serine/threonine kinase 3)

GO term: contact inhibition
The series of events in which information about the density of cells in a population is received by direct cell-cell contact and is converted into a molecular signal, resulting in the cessation of cell growth or proliferation.
Identifier: GO:0060242
Parent terms: is a detection of cell density
Child terms with annotated genes: negative regulation of cell growth involved in contact inhibition (2); negative regulation of cell proliferation involved in contact inhibition (1)
